Gene list: GOBP_POSITIVE_REGULATION_OF_SIGNAL_TRANSDUCTION_BY_P53_CLASS_MEDIATOR
Species: Homo sapiens
Database: MSigDB 2026.2.Hs, GO biological process
Description: positive regulation of signal transduction by p53 class mediator
Exact source: GO:1901798

Members (38):
- ANKRD1 (ankyrin repeat domain 1)
- ATM (ATM serine/threonine kinase)
- ATR (ATR checkpoint kinase)
- CDK5RAP3 (CDK5 regulatory subunit associated protein 3)
- CDKN2A (cyclin dependent kinase inhibitor 2A)
- CHD5 (chromodomain helicase DNA binding protein 5)
- DDX5 (DEAD-box helicase 5)
- DVL2 (dishevelled segment polarity protein 2)
- EEF1E1 (eukaryotic translation elongation factor 1 epsilon 1)
- EIF5A (eukaryotic translation initiation factor 5A)
- FAM193A (family with sequence similarity 193 member A)
- HEXIM1 (HEXIM P-TEFb complex subunit 1)
- HIC1 (HIC ZBTB transcriptional repressor 1)
- ING4 (inhibitor of growth family member 4)
- KAT5 (lysine acetyltransferase 5)
- MIR186 (microRNA 186)
- MSX1 (msh homeobox 1)
- MYC (MYC proto-oncogene, bHLH transcription factor)
- PDCD5 (programmed cell death 5)
- PLA2R1 (phospholipase A2 receptor 1)
- PMAIP1 (phorbol-12-myristate-13-acetate-induced protein 1)
- PML (PML nuclear body scaffold)
- PPP1R15A (protein phosphatase 1 regulatory subunit 15A)
- PYHIN1 (pyrin and HIN domain family member 1)
- RPL11 (ribosomal protein L11)
- RPL23 (ribosomal protein L23)
- RPL26 (ribosomal protein L26)
- RPL37 (ribosomal protein L37)
- RPS15 (ribosomal protein S15)
- RPS20 (ribosomal protein S20)
- RPS7 (ribosomal protein S7)
- SMARCA4 (SWI/SNF related BAF chromatin remodeling complex subunit ATPase 4)
- SPRED1 (sprouty related EVH1 domain containing 1)
- SPRED2 (sprouty related EVH1 domain containing 2)
- TP53BP1 (tumor protein p53 binding protein 1)
- UBB (ubiquitin B)
- ZNF385A (zinc finger protein 385A)
- ZNHIT1 (zinc finger HIT-type containing 1)
